Gene list: establishment of chromosome localization (GO:0051303)
Species: Drosophila melanogaster
Database: FlyEnrichr library GO Biological Process GeneRIF
Set type: genes linked to the term through PubMed papers that mention both

Genes (9):
pug, Mi-2, Chd1, Su(var)205, mud, aurA, Nlp, ens, asp
